cytidylyltransferase activity
Sus scrofa, Gene Ontology annotations

Catalysis of the transfer of a cytidylyl group to an acceptor.

Identifier: GO:0070567
Parent terms: is a nucleotidyltransferase activity
Child terms with annotated genes: choline-phosphate cytidylyltransferase activity (2); ethanolamine-phosphate cytidylyltransferase activity (1); phosphatidate cytidylyltransferase activity (3); CCA tRNA nucleotidyltransferase activity (1); N-acylneuraminate cytidylyltransferase activity (1); D-ribitol-5-phosphate cytidylyltransferase activity (1); CCACCA tRNA nucleotidyltransferase activity (1)
Aspect: molecular function
Evidence codes: IEA electronic annotation

Genes annotated directly (1):
- CRPPA (CDP-L-ribitol pyrophosphorylase A): enables, IEA

Further genes annotated to more specific terms (8):
CDS1 CDS2 CMAS PCYT1A PCYT1B PCYT2 TAMM41 TRNT1
